Gene-disease associations from all sources, text mining included, DisGeNET
Organism: Homo sapiens
Each line gives the genes, then the name.

TBX3, RGS5, SRCIN1, OTUD7A, DPY19L2P3 -> Periprosthetic osteolysis
TUBE1 -> Peristomal abscess
MTOR, ADGRG1, MAPK8IP3, CENPJ, RALGAPB -> Perisylvian polymicrogyria
NOTCH1, CAT, EGFR, ERBB2, TWIST1 -> Peritoneal Diseases
CD5L, CD69, DNMT1 -> Peritoneal Necrotic Lesion
TGFB1 -> Peritoneal Sclerosis
SERPINE1, SDHA -> Peritoneal adhesions (postoperative) (postinfection)
PIP -> Peritoneal dialysis-associated peritonitis
VEGFA -> Peritoneal lesion
S100A8 -> Peritonsillitis
TSC1, TSC2 -> Periungual fibroma
TFE3 -> Perivascular epithelioid tumor, malignant
PAFAH1B1, HTRA1, NRXN1, CNTNAP2, NGLY1 -> Perivascular spaces
FLNA, NEDD4L, ERMARD -> Periventricular Heterotopia, X-Linked
DCHS1, FAT4, H3-3A, CPA6 -> Periventricular gray matter heterotopia
ACTA2, DDX3X, PAK1, DDHD2 -> Periventricular white matter hyperdensities
RPGRIP1 -> Permanent Nystagmus
AHSG, ITGB6 -> Perniola Krajewska Carnevale syndrome
SARDH, LMNA, TRPV4 -> Peroneal muscle weakness
ACOX1, IL1A, IL1B -> Peroxisomal ACYL-COA oxidase deficiency
HSD17B4, PIPOX -> Peroxisomal Dysfunction, General
HSD17B4, PIPOX -> Peroxisomal Dysfunction, Multiple
HSD17B4, PIPOX -> Peroxisomal Dysfunction, Single
PEX1, CTSG -> Peroxisome Biogenesis Disorder, Complementation Group 1
PEX7 -> Peroxisome Biogenesis Disorder, Complementation Group 11
PEX12 -> Peroxisome Biogenesis Disorder, Complementation Group 3
PEX10, MCCC2 -> Peroxisome Biogenesis Disorder, Complementation Group 7
PEX7 -> Peroxisome Biogenesis Disorder, Complementation Group R
PEX11A -> Peroxisome Proliferation
PON1, ACHE, BCHE, IGFALS, SOD1 -> Persian Gulf Syndrome
CD27 -> Persistent EBV viremia
ATOH7, TSPAN12 -> Persistent Hyperplastic Primary Vitreous, Autosomal Recessive
IL24, IL17B, IL20 -> Persistent Oligoarticular Juvenile Idiopathic Arthritis
MYH6, PQBP1, TBX5 -> Persistent Ostium Primum
LEP -> Persistent asthma
CDX2 -> Persistent cloaca
NR3C1 -> Persistent depressive disorder
ACE -> Persistent dry cough
CEACAM19 -> Persistent fetal uterus
F5 -> Persistent foramen ovale
